THAP5
Homo sapiens, miEAA, miRTarBase mature

microRNAs (31):
- hsa-miR-6513-5p
- hsa-miR-6779-5p
- hsa-miR-6780a-5p
- hsa-miR-3913-5p
- hsa-miR-200b-5p
- hsa-miR-6802-5p
- hsa-miR-6788-5p
- hsa-miR-6865-5p
- hsa-miR-600
- hsa-miR-7106-5p
- hsa-miR-4728-5p
- hsa-miR-887-5p
- hsa-miR-124-5p
- hsa-miR-30b-3p
- hsa-miR-200a-5p
- hsa-miR-3122
- hsa-miR-6799-5p
- hsa-miR-30c-1-3p
- hsa-miR-6883-5p
- hsa-miR-383-3p
- hsa-miR-1273h-5p
- hsa-miR-3689b-3p
- hsa-miR-7977
- hsa-miR-6815-5p
- hsa-miR-3689c
- hsa-miR-576-5p
- hsa-miR-30c-2-3p
- hsa-miR-149-3p
- hsa-miR-3689a-3p
- hsa-miR-450a-1-3p
- hsa-miR-6785-5p
